# Hedgehog Signaling Pathway Mus musculus WP116

Organism: Mus musculus
Source: Enrichr library WikiPathways 2016
Set type: genes taking part in a curated pathway
Resource: http://www.wikipathways.org/index.php/Download_Pathways

Genes (22):
Sap18, Sin3a, Hhip, Igf2, Shh, Smo, Rab23, Stk36, Gli3, Ccnb1, Ihh, Cdk1, Dyrk1a, Gli2, Gli1, Ptch2, Ski, Ptch1, Gas1, Dhh, Sufu, Crebbp
